Organism: Homo sapiens
Source: Enrichr library Virus-Host PPI P-HIPSTer 2020
Set type: human proteins that interact, or are predicted to interact, with a virus or viral protein
Resource: http://phipster.org/

Genes (10):
- YWHAQ (tyrosine 3-monooxygenase/tryptophan 5-monooxygenase activation protein theta)
- YWHAB (tyrosine 3-monooxygenase/tryptophan 5-monooxygenase activation protein beta)
- SFN (stratifin)
- BRCA1 (BRCA1 DNA repair associated)
- YWHAH (tyrosine 3-monooxygenase/tryptophan 5-monooxygenase activation protein eta)
- YWHAG (tyrosine 3-monooxygenase/tryptophan 5-monooxygenase activation protein gamma)
- GRB2 (growth factor receptor bound protein 2)
- YWHAE (tyrosine 3-monooxygenase/tryptophan 5-monooxygenase activation protein epsilon)
- VHL (von Hippel-Lindau tumor suppressor)
- YWHAZ (tyrosine 3-monooxygenase/tryptophan 5-monooxygenase activation protein zeta)

Gene list: Sindbis virus nsp2 nonstructural protein
